Organism: Sus scrofa
Source: Gene Ontology annotations
Aspect: biological process
Evidence codes: IEA electronic annotation

Genes annotated directly: involved in, IEA (12):
- DISP3 (dispatched RND transporter family member 3)
- KDM1A (lysine demethylase 1A)
- TOX (thymocyte selection associated high mobility group box)
- PROX1 (prospero homeobox 1)
- NAP1L1 (nucleosome assembly protein 1 like 1)
- INSM1 (INSM transcriptional repressor 1)
- DLL4 (delta like canonical Notch ligand 4)
- MDK (midkine)
- CTNNB1 (catenin beta 1)
- FZD9 (frizzled class receptor 9)
- RASSF10 (Ras association domain family member 10)
- NR2E1 (nuclear receptor subfamily 2 group E member 1)

Further genes annotated to more specific terms (6):
- DISC1 (DISC1 scaffold protein)
- LRP2 (LDL receptor related protein 2)
- SMARCD3 (SWI/SNF related, matrix associated, actin dependent regulator of chromatin, subfamily d, member 3)
- DCT (dopachrome tautomerase)
- SOX10 (SRY-box transcription factor 10)
- FZD3 (frizzled class receptor 3)

GO term: positive regulation of neural precursor cell proliferation
Any process that activates or increases the frequency, rate or extent of neural precursor cell proliferation.
Identifier: GO:2000179
Parent terms: is a positive regulation of cell population proliferation; is a regulation of neural precursor cell proliferation
Regulates: positively regulates neural precursor cell proliferation
Child terms with annotated genes: positive regulation of neuroblast proliferation (7); positive regulation of oligodendrocyte progenitor proliferation (1)
